hsa-miR-3609
Homo sapiens, Harmonizome dataset TargetScan Predicted Conserved microRNA Targets

Link: http://www.targetscan.org/cgi-bin/targetscan/vert_70/targetscan.cgi?mirg=hsa-miR-3609
Set type: microRNA
Association: target gene-microRNA associations predicted using conserved miRNA seed sequences
Measurement: association by computational motif search

Genes (863):
SETD2 IFRD2 GMPR EIF4A2 PIGG LRFN5 SLC39A8 SLC24A2 GABRR1 ZFYVE21 TES MYCN MAP3K20 FOXJ3 DNAJA4 ILDR1 MARS1 GPR137B MED17 MARK3 GMDS CNEP1R1 NPAT LEPROT COIL
BTG2 ITGBL1 PWWP2B FBXL3 MPDZ NAIF1 LRRK1 NFE2L2 MTMR2 NBEAL1 SLC31A2 GCOM1 TENT5C PPP1R3C CDC25A REV3L CCSAP TDP1 FZD1 PLPPR5 CCDC122 PRKD3 TRPC1 FNBP4 NASP
RRAS2 MAGOHB BTG1 ZCCHC8 SERPINE1 SMARCA5 SH3BP4 CKAP2 ELAVL2 ZNF704 ADAMTS4 PARP8 IRF2BPL ACSL1 EFL1 EIF4G3 CHUK AGO1 HOXA2 TPM4 SLC36A1 KCNA1 TBC1D9 DPP8 NRG3
YAF2 TIMP3 FUBP1 ADGRB3 MFAP3L STK17A UBE2D1 NPNT CLASP1 MARCHF6 KLC4 RYK MCM9 VASP SBSPON SMAD4 CSTF2T SMOC2 PMAIP1 RARB ITGB1 PRDM12 CERS5 MRTFB FURIN
LITAF RAB5C MAPRE3 U2SURP SCN8A TNRC6B COQ10B MBTPS1 SYT1 SLC35A1 RAB3B RBBP6 ABI2 SALL1 SYNPO2 KCNE4 NETO1 AMPD3 EPAS1 STRN AP3D1 VGLL2 SMAD2 CDCA4 PRKAR2B
YY1 STRN3 USP21 SLAIN2 KMT5B ANO6 AKAP11 SVIL VSTM2A LRP12 NRIP1 ANKRD11 GRB10 ADGRL3 ZNF740 MYLIP CEP44 TBX21 GXYLT1 BMPR2 TPPP C5orf63 ATL1 CITED4 TMED5
KANK2 NEUROD1 WFDC5 TNFAIP8 RBM4 RAB11A RBM14-RBM4 UBE3A FAM168A SPAG9 S1PR1 TSKU G2E3 TLK2 EP300 TACC2 SNCA LYSMD4 OSBPL10 IRS1 SLCO4C1 GPC4 UBR1 AREG DNAAF9
PDCD10 PUS10 STX11 TRIM68 VASH2 CERS2 HIPK3 FAM76B SLC35F1 GNRHR FZD4 PPP1R1A RANBP2 TMEM9B GOSR1 SMARCC1 ADAMTS5 PPP1R13B MED13 USP9X IDH1 NOX4 MAPK1IP1L CHMP1B PRICKLE2
RRAGD EIF4A1 MRPS25 RUNX1 TBC1D15 RB1 MOSPD1 C2 F3 AICDA LSM12 ZNF280B SEC16B FLRT3 UBE2QL1 CCDC198 YTHDC1 PDS5A GNAO1 AEBP2 LAMA3 EN2 NTRK3 SAMD10 CCND1
RAB5B SYT6 DESI2 HOATZ NCOA1 SMG1 AFDN RNF216 KALRN PLEKHH2 FGD4 NIBAN2 RBM15B SYNCRIP ERLIN2 RIMS2 FOXG1 WDCP KCNQ4 RTL4 SLC41A1 STC2 DDHD1 YWHAQ DPH6
PPM1E RALGAPB GPR3 PTP4A1 ABAT CD200 RAB39B ANK3 ZC3H6 TSC1 PDE4B MSANTD4 STRIP2 TBC1D8B STIM2 ZBTB46 ASAH1 SEMA4B SHC4 TMPO FJX1 PTGFRN MASTL EHD3 DENND5B
FSTL4 PPM1K CREB5 TNFAIP3 TBC1D8 RAB11FIP5 CDH24 TRPM7 HDAC4 LAT CCNE2 RNF168 UBASH3B CPPED1 CCL1 CRPPA NPEPL1 ISM2 SLC11A2 TOX FBXO48 SLC24A4 RPS6KA4 BTG3 TAOK3
ZNFX1 ITGB8 CAMSAP1 RNF13 HSPA8 NKIRAS1 UNC80 ATG16L1 JPT1 STRBP MYF5 DNAJB5 ZFYVE9 HUNK YPEL2 MTMR9 SLC39A9 SLC9A6 SSH2 DUSP2 ZC3H7B PFKP SEMA7A PKD2 RBFOX3
PRDM8 USP46 RGMB SYN1 TOMM22 SGTB ARHGAP26 MEF2A TMEM168 DDIAS TRIOBP CEP97 EPHA4 BECN1 LPP EZH1 SNRPN GAREM1 TGFBR2 PPP2R3A FZD3 SH3GLB2 RYBP TLR4 PRUNE1
AHNAK INTS5 PTPRJ SMURF1 ABHD4 RNF169 HAPSTR1 E2F5 TBC1D20 PBX3 GSK3B ZNF410 ZBTB18 PTPN4 ASB8 DOCK4 ACTR1A VSX1 WIZ ANKIB1 NLK FYCO1 RSRP1 IRF9 GPC6
EPC2 ADGRD1 RGMA TRAPPC14 TRIM33 SEC23IP ARPP19 ENPP5 AAK1 PPP1R3B ANGEL2 NAGK ABHD2 PLEKHA3 ADARB1 TP73 CD69 FRMD6 PRRG1 ANKRD9 CRY2 FBXO21 MFN2 SACS MTF1
CHRM2 TRIP11 MIMS1 CAMSAP2 CDC37L1 ZNF148 GJA3 KCNH1 OSBPL6 ADRA2A TSC22D2 TBX2 NUP35 MKNK2 TRIM36 VGLL4 ARL1 HUWE1 BTBD10 CCNG2 VASH1 PPP3CA PTBP1 CAV2 AP1S2
FZD7 PCBP2 MED18 FAM13C PDGFRA CNGA1 OTUD3 BMP2 MKNK1 LRCH1 EFCAB14 MAP3K21 FBXL5 OXR1 MAP7D2 DERL2 EMSY KIF23 RNF4 ZFYVE26 UNK CALD1 RORA ANKRD52 DTHD1
TNKS2 MBD5 PTGR3 HBP1 FBN1 IRAG1 CEP120 PPP3R1 C2CD2 MED12L IPO5 ATL3 NHS SLC22A23 EGLN3 PEX5L CROT COX7A2L RASD1 MAP3K2 RASL11B GNB5 SIRT6 TAOK2 SATB2
ARHGEF10 ATP6V0D1 CMTR2 KPNA3 DENND6A ATP1A2 FAM117B BAMBI MINK1 TMEM64 BCL2L11 KDELR2 ST6GALNAC3 TRIM2 CTXN2 EXT2 MAP3K5 ARL6IP5 PURB RGL1 VANGL1 ACVR1B OSR1 ASB4 CD28
DRD1 MGLL COPS2 CD274 RETREG2 TRIP10 ST8SIA2 TMX3 C3orf38 SNRK ETV1 PRR5 APCDD1 GMNC ABHD5 IKZF2 ZFHX4 LIMA1 ATXN7L1 KCNH4 LIMK1 SLC16A6 FGD5 RCOR1 RRM2
EGLN1 ZFPM2 KCNK10 IRX6 GUCY1A1 PTPN3 POLR3G BRMS1L TRIM3 NIBAN1 WDR37 ZFAND4 SIK1 ADAMTS3 SAMD12 RHOC MCL1 SLC33A1 RAP2C FAM219B DNAJC8 HELZ LARP1 EPB41L5 MBD2
SESTD1 NRIP3 CELF2 AP2B1 TTC39C CYB561D1 MARCHF8 EGR3 ARHGEF6 CDC23 HLF TRAPPC10 SYTL4 NKX2-2 ADAM9 MTFMT ZFY FGF12 VCL ST6GALNAC6 UBE2J1 TRPV6 SNX8 ZNF2 CLIP2
OSM XIAP CTSA ZBTB9 ITPRIPL2 KLHL31 ZBTB33 NEURL1B USP24 MAP7 TXNIP EBF3 ABCA1 SLC2A4 TANC1 HEG1 NTN4 IGF1R CDC40 PPP2CA CMTR1 PHIP FAT4 GPR137C NANOS1
ARSJ PKD1 MAF1 STK38 KLHL28 CXCL8 PRDM2 MIDN POU3F1 SPPL3 REST BRINP2 TP53INP1 RAB1A USP54 TMEM170B TSPYL1 USP45 MTSS2 OTUD4 SLC16A9 DLC1 RORC PRKAA2 PTGDR
ACVR2B GDAP1L1 WFS1 MMP24 B4GALNT1 IL17RD SLC17A7 SYT7 PHAF1 ZFAND3 CACNA1C ANKRD13C PURA KLF11 MON2 DYRK1A CORO2B IPMK SRPK2 BHLHE41 ATG2B ARHGEF11 CAMTA1 ARHGEF18 ULK1
OSBPL5 TMEM167A NCOA3 PAFAH2 FRS2 CAMK2N2 SQSTM1 KIF3B WNK1 TUSC2 EGR2 CAPN15 SRCIN1 FAM13A ERC1 PHF19 KIAA1671 ZNF512B CC2D1A USP6 IQSEC2 AGTR2 GIGYF1 ZCCHC17 TMEM25
IKZF4 UGDH CCSER2 TMBIM6 ZBTB4 IGF2BP1 MAPK1 RUNX1T1 RAPH1 GRAMD1A CRK GRB2 STK11 WNT5A KAZN SNX16 ZC2HC1A ORMDL3 USP32 RNF2 DMD ATG14 CCDC6 CCDC71L FOXJ2
NHLRC3 DPYSL5 SH3PXD2A TENT5B NKTR MICOS10-NBL1 XPO5 CCNT2 NBL1 DIP2C SUFU BTBD9 LDLRAP1 PPARD DCUN1D5 SFXN5 UBE3C MAPT RASSF3 ELOA PPP1R15B ATXN1L LRP8 FZD5 APPL1
ETS1 MYCL MAP2K4 TMEM127 SLC2A3 ZDHHC1 AGFG2 TBC1D17 IL6ST RBL2 MYT1L RETREG3 NPTX1 SLC16A2 METTL8 EIF4H NUFIP2 RAB8B ITGA4 CNGB3 ATXN1 GABBR2 DACT3 ATG7 ZIC1
DENND11 DNAJC27 FBXO28 LRATD2 KDM2A NEDD4L ST8SIA1 IQSEC1 MLLT6 ABCG4 EEIG1 GNG12 RAPGEF1 ZBTB7A ZFP91 NFAT5 FEM1C CA12 ADARB2 CSRNP3 STYX PDK3 POLR2F ABCA5 MIER2
DSTYK CRTC3 CLCN5 BRWD3 HOOK3 OSTM1 EIF5 PRP4K YOD1 MAP3K13 AQP4 L2HGDH MYO5B SLC30A7 CREBRF PPM1A LIN28B PLXNA1 DNAL1 CNOT6L HS6ST3 AFF4 PDLIM5 PAFAH1B1 CC2D1B
SIRPA ANKRD33B UNC5C DZIP1 AFG2A KCNJ10 PCMTD1 MKLN1 MIER3 NAPEPLD ZBTB47 TADA2B MEF2C SERTAD2 ZBTB8A CCDC50 SERBP1 SFMBT2 RAB11FIP1 SEMA5A C3orf70 ATP11A BCL11B SLC48A1 LYPD6
REPS2 NACC2 LIF ANKRD28 SLC22A15 PPARA SLC5A3 ANTXR2 AKAP13 VAPA KPNA4 LUZP1 TANC2 TMEM135 GDF11 ZMAT3 TTPAL CREB1 PTAR1 KIAA0232 DLGAP2 THRB MCF2L BNC2 XYLT1
ARHGAP35 WNK3 STK17B FOXN3 USF3 SAR1B SMIM12 SGCB RFT1 ZDHHC21 SUSD6 RBSN NTN1
